# Increased Circulating Interleukin-4 Level MP:0008602

Organism: Mus musculus
Source: Enrichr library MGI Mammalian Phenotype Level 4 2024
Set type: genes associated with a phenotype
Resource: http://www.informatics.jax.org/

Genes (12):
Colgalt2, Foxp3, Gnai2, Hexb, Il27ra, Il4ra, Irf1, Mta2, Nlrp3, Pip4k2c, Ppia, Prap1
